# SIGLEC14

Organism: Homo sapiens
Source: miEAA, miRTarBase mature

microRNAs (74):
- hsa-miR-495-3p
- hsa-miR-670-3p
- hsa-miR-30b-3p
- hsa-let-7c-3p
- hsa-miR-5197-3p
- hsa-miR-7851-3p
- hsa-miR-590-3p
- hsa-miR-125b-2-3p
- hsa-miR-1910-3p
- hsa-miR-545-3p
- hsa-miR-6516-5p
- hsa-miR-665
- hsa-miR-34b-3p
- hsa-miR-4728-5p
- hsa-miR-3689b-3p
- hsa-miR-149-3p
- hsa-miR-513b-5p
- hsa-miR-6511a-5p
- hsa-miR-6499-3p
- hsa-miR-6834-3p
- hsa-miR-7106-5p
- hsa-miR-3190-3p
- hsa-miR-5002-5p
- hsa-miR-495-5p
- hsa-miR-6780a-5p
- hsa-miR-3612
- hsa-miR-3689c
- hsa-miR-3065-5p
- hsa-miR-6077
- hsa-miR-2116-3p
- hsa-miR-4487
- hsa-miR-4752
- hsa-miR-644a
- hsa-miR-6792-5p
- hsa-miR-6833-5p
- hsa-miR-1273h-5p
- hsa-miR-298
- hsa-miR-455-3p
- hsa-miR-6884-5p
- hsa-miR-1827
- hsa-miR-3160-3p
- hsa-miR-490-3p
- hsa-miR-3614-5p
- hsa-miR-302c-5p
- hsa-miR-5186
- hsa-miR-3529-3p
- hsa-miR-485-5p
- hsa-miR-5688
- hsa-miR-3689a-3p
- hsa-miR-8053
- hsa-miR-619-3p
- hsa-miR-8084
- hsa-miR-186-5p
- hsa-miR-3121-5p
- hsa-miR-6799-5p
- hsa-miR-6785-5p
- hsa-miR-425-5p
- hsa-miR-3143
- hsa-miR-558
- hsa-miR-4289
- hsa-miR-6717-5p
- hsa-miR-3192-5p
- hsa-miR-4719
- hsa-miR-6500-3p
- hsa-miR-543
- hsa-miR-4302
- hsa-miR-6883-5p
- hsa-miR-3117-5p
- hsa-miR-552-5p
- hsa-miR-6779-5p
- hsa-miR-650
- hsa-miR-145-3p
- hsa-miR-4457
- hsa-miR-7-5p
